Organism: Homo sapiens
Source: Gene Ontology annotations
Aspect: molecular function
Evidence codes: IEA electronic annotation; IPI physical interaction; NAS non-traceable author statement

Genes annotated directly (2):
- AMER1 (APC membrane recruitment protein 1): enables, IPI with AXIN1, APC, CTNNB1, FBXW11 PMID:17510365
- LRRK2 (leucine rich repeat kinase 2): enables, NAS PMID:24115276; IEA

GO term: beta-catenin destruction complex binding
Binding to a beta-catenin destruction complex.
Identifier: GO:1904713
Synonyms: APC-Axin-1-beta-catenin complex binding; Axin-APC-beta-catenin-GSK3B complex binding; BDC binding; beta-catenin degradation complex binding
Parent terms: is a protein-containing complex binding
